SIX2 (SIX homeobox 2)
Homo sapiens, ChEA3 tissue library, retina

Content: genes co-expressed with the factor in samples of this tissue

Co-expressed genes (300):
CD55, ATP1B3, ADM, ZBTB7B, BIK, DAZAP1, MAP3K10, MYZAP, ETF1, ARF1, RNF149, PRR25, NIPA2, HMX3, NET1, UBE3C, ZDHHC3, TRPS1, PDXDC1, RAB8A, CD2AP, CEBPA, CHMP2B, TPM3, EIF3A,
SRXN1, IQGAP1, GATAD2A, PSMD11, LRRC59, CUL4A, TMEM248, FGF21, MSX1, NUP98, CDR2L, ANKRD40, SP5, LONP1, IL5, PIK3CB, PRDM12, SLC39A8, NFATC2, PICALM, PSG2, CRLF1, DOLPP1, AKAP17A, ADRA1B,
TTLL8, FSTL3, ZNF213, PIK3C2A, ARHGEF2, ISM2, RHOG, FOSL2, FOXA1, LONRF3, EMC6, BEGAIN, SIRPA, CDYL2, HECA, MAP2K1, CALU, EYA4, TESC, TBXA2R, EPOP, HDLBP, FAHD1, MAFA, LARP1,
POP7, DUX4L18, PKN1, SEC61A1, RNF225, RP5-862P8.2, GNA11, TNFSF9, RAPGEF1, CHAC1, HEATR5A, MFSD12, BARX1, AC079781.5, LASP1, SEL1L, KMT5A, ACBD3, ISCU, CIMAP1C, PTP4A2, SSTR1, RRP7A, ADGRF3, CORO6,
OSGIN2, ILRUN, ZNF598, PPP1R9B, RHEB, TOB2P1, TPST1, ESYT2, TRABD, UBQLN4P1, ATF3, MLEC, PPM1G, PRRG2, UPF3AP3, DUX4L26, OSBP, HRCT1, ARRDC2, SPCS3, TRAPPC14, GNB1L, DUX4L19, UBQLN1, ABHD17C,
CRACDL, PALLD, CHMP4C, SBF1, AGFG2, TMEM238, RUBCN, DVL1, HACD2, PLEKHH3, WWC3, SGPP1, GFOD1, RP11-259G18.1, HLA-A, COLGALT1, CTD-3222D19.2, ATL3, CCSER2, SLC7A1, SERP1, RP11-244K5.6, HTR7, ZNF703, SLX9,
NGEF, GATA5, ZBTB45P2, FOXL2, OVOL2, CLDN9, MAJIN, RNF168, STAU1, CCND3, DUSP9, FLII, PAQR5, DERL3, REXO1, IFNA20P, CLIP1, TSLIG3A, RB1, NKX3-1, IRX3, MYPOP, NOMO1, KCNK15, ZBTB32,
NFKBIB, NR3C1, PSMD3, C17orf67, C9orf40, PPP6R1, PNPO, SYPL2, CHST13, RAD23A, CLTCL1, CBR1, MCAM, HHEX, RPS26P5, SLC25A1P5, EBP, MLX, SMS, DUSP14, NPY4R, MEX3D, DUX4L16, UPF1, DOCK6,
JOSD1, RBP7, ITPKA, TEKTIP1, FLNC, GRB2, SLC39A14, CHCHD4, GTPBP3, CPS1, B3GNT3, HLA-B, DAG1, MKX, NR2F6, HTR1D, OAZ1, RNF126, ARAP2, MCAT, CHP1, MAP3K3, GMDS, CEBPG, MIEF1,
ADAT3, EPPK1, MLF2, RAB11FIP5, OCRL, MID1IP1, MYDGF, NOP9, CIMAP1B, CTBP2P6, SLC35A2, GCH1, ERGIC1, LAMP1, C7orf25, KCNK13, PDF, PSCA, RP11-748H22.1, C11orf86, RP11-564D11.3, GBX2, MAGEB2, ALPG, RAB5IF,
ASF1B, ZFHX3, FOXE1, STAC, MCRIP2P1, HOXA11, AP1M2, MED26, BST2, ALPP, NPY4R2, HOXA10-HOXA9, PAGE1, TMEM106C, CT83, ALPI, EPRS1, AC004840.8, ERC1, OSBPL5, AKAP8P1, KCTD9, MSLN, RP11-603B24.2, PTGES,
HOXA13, MAPKAPK2, REXO4, MRPS35P3, RELT, RASL11A, MISP, ELOVL5, LITAF, DUX4L17, TMEM131, GJD3, ERO1B, S100P, FERMT2, RP11-561C5.4, RAP2CP1, VARS1, NOMO3, WNT10B, RP11-460N20.3, RP11-599B13.9, PRSS21, ME1, GATA2
